Organism: Homo sapiens
Source: DisGeNET, all sources
Class: Disease or Syndrome

Score below 0.1, mostly text-mined (14):
- CSF2 (colony stimulating factor 2)
- LAMC2 (laminin subunit gamma 2)
- APOE (apolipoprotein E)
- AQP4 (aquaporin 4)
- NCAN (neurocan)
- DMD (dystrophin)
- TNR (tenascin R)
- TYMS (thymidylate synthetase)
- CEBPZ (CCAAT enhancer binding protein zeta)
- SMUG1 (single-strand-selective monofunctional uracil-DNA glycosylase 1)
- PYCARD (PYD and CARD domain containing)
- BCAN (brevican)
- ASRGL1 (asparaginase and isoaspartyl peptidase 1)
- C9orf72 (C9orf72-SMCR8 complex subunit)

Disease: (Idiopathic) normal pressure hydrocephalus
UMLS: C2047886
